# axonogenesis (GO:0007409)

Organism: Caenorhabditis elegans
Source: WormEnrichr library GO Biological Process 2018
Set type: genes annotated to a Gene Ontology biological process

Genes (40):
- kal-1 (WAP-type 'four-disulfide core)
- sor-3 (Sop-2-related protein 3)
- cle-1 (Collagen alpha-1(XVIII) chain;Endostatin domain-containing protein;Fibronectin type-III domain-containing protein)
- efn-3 (Ephrin RBD domain-containing protein)
- unc-6 (Netrin unc-6)
- cdh-4 (Cadherin-4)
- gex-2 (Cytoplasmic FMR1-interacting protein homolog)
- mab-20 (Semaphorin-2A)
- unc-53 (Adapter protein unc-53;Calponin-homology (CH) domain-containing protein)
- wve-1 (WH2 domain-containing protein;Wiskott-Aldrich syndrome protein family member)
- sop-2 (Polycomb protein sop-2;SAM domain-containing protein)
- syg-2 (Nephrin;Synaptogenesis protein syg-2)
- enu-3.1 (ENhancer of Uncoordination)
- pink-1 (Serine/threonine-protein kinase pink-1, mitochondrial)
- ten-1 (EGF-like domain-containing protein;Teneurin-1;Tox-GHH domain-containing protein)
- gex-3 (Membrane-associated protein gex-3)
- syg-1 (Ig-like domain-containing protein;Synaptogenesis protein syg-1)
- vab-1 (Ephrin receptor 1)
- zag-1 (Zinc finger E-box-binding homeobox protein zag-1)
- vab-2 (Ephrin RBD domain-containing protein)
- ceh-17 (Homeobox protein ceh-17)
- axl-1 (Axin-like protein 1)
- pxn-2 (Peroxidasin homolog pxn-2)
- egl-46 (Transcription factor egl-46)
- efn-4 (Ephrin-4)
- lim-6 (LIM/homeobox protein lim-6)
- efn-2 (Ephrin RBD domain-containing protein)
- vab-8 (Kinesin-like protein vab-8)
- klc-2 (Kinesin light chain)
- crml-1 (CARMIL pleckstrin homology domain-containing protein)
- sad-1 (Serine/threonine kinase SAD-1)
- cdk-5 (Cyclin-dependent-like kinase 5)
- cam-1 (Tyrosine-protein kinase receptor cam-1)
- ttx-3 (LIM/homeobox protein ttx-3)
- unc-116 (Kinesin heavy chain)
- pry-1 (Axin-like protein pry-1)
- unc-51 (Serine/threonine-protein kinase unc-51)
- fln-1 (Calponin-homology (CH) domain-containing protein;FiLamiN (actin binding protein) homolog)
- klp-20 (Kinesin-like protein klp-20)
- unc-33 (Amidohydrolase-related domain-containing protein;Protein unc-33)
